Organism: Homo sapiens
Source: GenCC gene-disease validity submissions

Genes (1):
- CLDN19 (claudin 19): strong (autosomal recessive, Ambry Genetics); strong (autosomal recessive, Labcorp Genetics (formerly Invitae)) PMID:21030577 PMID:22422540; supportive (autosomal recessive, Orphanet) PMID:17033971; definitive (autosomal recessive, G2P) PMID:17033971

Disease: renal hypomagnesemia 5 with ocular involvement
Identifier: MONDO:0009548
